NAP1L1
Homo sapiens, miEAA, miRTarBase mature

microRNAs (51):
hsa-miR-30e-5p, hsa-miR-331-5p, hsa-miR-4672, hsa-miR-569, hsa-miR-30a-3p, hsa-miR-101-3p, hsa-miR-545-5p, hsa-miR-4803, hsa-miR-196b-5p, hsa-miR-4802-5p, hsa-miR-4500, hsa-miR-10a-5p, hsa-miR-3941, hsa-miR-6768-5p, hsa-miR-30b-5p, hsa-miR-30c-5p, hsa-miR-877-3p, hsa-miR-30d-5p, hsa-miR-26b-5p, hsa-miR-202-3p, hsa-miR-6504-3p, hsa-let-7a-5p, hsa-miR-10b-5p, hsa-miR-132-3p, hsa-miR-4458,
hsa-let-7f-5p, hsa-miR-20a-5p, hsa-miR-5591-3p, hsa-miR-660-5p, hsa-miR-555, hsa-miR-6851-5p, hsa-miR-3689d, hsa-miR-3606-3p, hsa-miR-6509-5p, hsa-let-7i-5p, hsa-miR-17-5p, hsa-miR-196a-5p, hsa-let-7g-5p, hsa-miR-466, hsa-miR-513c-3p, hsa-miR-30a-5p, hsa-miR-1537-5p, hsa-let-7b-5p, hsa-let-7c-5p, hsa-let-7e-5p, hsa-miR-513a-3p, hsa-miR-655-5p, hsa-miR-582-5p, hsa-miR-5692a, hsa-let-7d-5p,
hsa-miR-98-5p
